microRNA set: regulation of deadenylation-dependent decapping of nuclear-transcribed mRNA (GO:0106288)
Species: Mus musculus
Database: miEAA, GO Annotations indirect mature

microRNAs (4):
mmu-miR-1912-3p mmu-miR-19b-3p mmu-miR-425-5p mmu-miR-543-3p
